# Bardet-Biedl syndrome 7

Organism: Homo sapiens
Source: Rat Genome Database disease ontology annotations
Evidence codes: EXP inferred from experiment; IAGP association of genotype and phenotype; ISS sequence or structural similarity

A Bardet-Biedl syndrome characterized by retinitis pigmentosa, postaxial polydactyly, impaired intellectual development, obesity, renal anomalies, and hypogenitalism that has material basis in homozygous mutation in the BBS7 gene on chromosome 4q27.

Genes annotated directly (1):
- BBS7 (Bardet-Biedl syndrome 7): EXP from CTD; IAGP from ClinVar; IAGP from OMIM; 8 more

Identifier: DOID:0110129
Synonyms: BBS7; BBS7-RELATED CILIOPATHY; BBS7-related condition
Parent terms: is a Bardet-Biedl syndrome
